Golgi lumen (GO:0005796)
Mus musculus, miEAA, GO Annotations indirect mature

microRNAs (36):
mmu-miR-466q, mmu-miR-3473c, mmu-miR-34b-5p, mmu-miR-674-5p, mmu-miR-141-5p, mmu-miR-149-5p, mmu-miR-344d-3p, mmu-miR-410-3p, mmu-miR-544-5p, mmu-miR-374b-5p, mmu-miR-26a-5p, mmu-miR-467f, mmu-miR-369-3p, mmu-miR-136-5p, mmu-miR-7073-3p, mmu-miR-324-3p, mmu-miR-6365, mmu-miR-340-5p, mmu-miR-200c-5p, mmu-miR-3062-5p, mmu-miR-669c-3p, mmu-miR-343, mmu-miR-7b-5p, mmu-miR-3473d, mmu-miR-125a-3p,
mmu-miR-223-3p, mmu-miR-466f-3p, mmu-miR-541-5p, mmu-miR-17-5p, mmu-miR-5128, mmu-miR-344e-3p, mmu-miR-509-5p, mmu-miR-96-5p, mmu-miR-450b-3p, mmu-miR-124-3p, mmu-miR-183-5p
